Organism: Homo sapiens
Source: Enrichr library Reactome 2022
Set type: genes taking part in a curated pathway
Resource: https://reactome.org/download-data

Genes (21):
- GZMM (granzyme M)
- C3 (complement C3)
- C1S (complement C1s)
- MASP1 (MBL associated serine protease 1)
- C4B (complement C4B (Chido/Rodgers blood group))
- HNRNPC (heterogeneous nuclear ribonucleoprotein C)
- MBL2 (mannose binding lectin 2)
- FCN3 (ficolin 3)
- COLEC10 (collectin subfamily member 10)
- PIKFYVE (phosphoinositide kinase, FYVE-type zinc finger containing)
- FCN1 (ficolin 1)
- C4A (complement C4A (Chido/Rodgers blood group))
- C1QB (complement C1q B chain)
- C1QC (complement C1q C chain)
- C1QA (complement C1q A chain)
- IGLL5 (immunoglobulin lambda like polypeptide 5)
- MASP2 (MBL associated serine protease 2)
- FCN2 (ficolin 2)
- CFB (complement factor B)
- COLEC11 (collectin subfamily member 11)
- C1R (complement C1r)

Set: Initial Triggering Of Complement R-HSA-166663
